TDP1 (Saccharomyces cerevisiae): relations recorded in curated interaction databases

TDP1 interacts with CCR4 (BioGRID) [PMID 29158339]; NAB2 (BioGRID) [PMID 19840948]; SRP54 (BioGRID) [PMID 21765803]; SSA1 (IntAct) [PMID 19536198]; SSA2 (IntAct) [PMID 19536198].